microRNA set: photoreceptor inner segment (GO:0001917)
Species: Homo sapiens
Database: miEAA, GO Annotations indirect mature

microRNAs (394):
hsa-let-7a-2-3p, hsa-let-7a-3p, hsa-let-7a-5p, hsa-let-7b-3p, hsa-let-7b-5p, hsa-let-7c-3p, hsa-let-7c-5p, hsa-let-7d-5p, hsa-let-7e-5p, hsa-let-7f-1-3p, hsa-let-7f-2-3p, hsa-let-7f-5p, hsa-let-7g-3p, hsa-let-7g-5p, hsa-let-7i-5p, hsa-miR-1-3p, hsa-miR-103a-3p, hsa-miR-103b, hsa-miR-107, hsa-miR-1178-3p, hsa-miR-1185-1-3p, hsa-miR-1185-2-3p, hsa-miR-1199-5p, hsa-miR-1206, hsa-miR-124-3p,
hsa-miR-1245b-5p, hsa-miR-1255a, hsa-miR-1255b-5p, hsa-miR-125b-2-3p, hsa-miR-125b-5p, hsa-miR-1265, hsa-miR-1271-3p, hsa-miR-1273h-5p, hsa-miR-1276, hsa-miR-1277-5p, hsa-miR-1301-3p, hsa-miR-1303, hsa-miR-1306-5p, hsa-miR-1307-3p, hsa-miR-132-3p, hsa-miR-133a-5p, hsa-miR-134-5p, hsa-miR-136-5p, hsa-miR-138-5p, hsa-miR-140-3p, hsa-miR-142-5p, hsa-miR-143-3p, hsa-miR-145-3p, hsa-miR-146a-5p, hsa-miR-1470,
hsa-miR-147a, hsa-miR-148a-3p, hsa-miR-148b-3p, hsa-miR-150-5p, hsa-miR-152-3p, hsa-miR-155-5p, hsa-miR-15a-5p, hsa-miR-15b-5p, hsa-miR-16-5p, hsa-miR-181a-2-3p, hsa-miR-1827, hsa-miR-184, hsa-miR-186-3p, hsa-miR-188-3p, hsa-miR-190a-3p, hsa-miR-1910-3p, hsa-miR-192-5p, hsa-miR-193b-5p, hsa-miR-195-5p, hsa-miR-202-3p, hsa-miR-202-5p, hsa-miR-20b-3p, hsa-miR-21-5p, hsa-miR-214-5p, hsa-miR-215-5p,
hsa-miR-216b-5p, hsa-miR-222-3p, hsa-miR-2276-5p, hsa-miR-2277-5p, hsa-miR-26b-5p, hsa-miR-29a-5p, hsa-miR-3065-3p, hsa-miR-30b-3p, hsa-miR-30c-1-3p, hsa-miR-30c-2-3p, hsa-miR-3117-5p, hsa-miR-3118, hsa-miR-3120-3p, hsa-miR-3127-3p, hsa-miR-3127-5p, hsa-miR-3142, hsa-miR-3145-3p, hsa-miR-3145-5p, hsa-miR-3148, hsa-miR-3149, hsa-miR-3159, hsa-miR-3178, hsa-miR-3180, hsa-miR-3180-3p, hsa-miR-3189-3p,
hsa-miR-3190-3p, hsa-miR-3196, hsa-miR-32-5p, hsa-miR-326, hsa-miR-328-5p, hsa-miR-329-3p, hsa-miR-329-5p, hsa-miR-330-5p, hsa-miR-335-5p, hsa-miR-338-3p, hsa-miR-33b-3p, hsa-miR-340-5p, hsa-miR-342-3p, hsa-miR-342-5p, hsa-miR-34b-3p, hsa-miR-3612, hsa-miR-3613-3p, hsa-miR-3614-5p, hsa-miR-362-3p, hsa-miR-3622a-5p, hsa-miR-363-5p, hsa-miR-3662, hsa-miR-3670, hsa-miR-3689a-3p, hsa-miR-3689b-3p,
hsa-miR-3689c, hsa-miR-3689d, hsa-miR-3692-3p, hsa-miR-3692-5p, hsa-miR-370-3p, hsa-miR-3714, hsa-miR-371a-5p, hsa-miR-371b-5p, hsa-miR-372-5p, hsa-miR-373-5p, hsa-miR-374a-3p, hsa-miR-374c-3p, hsa-miR-375-3p, hsa-miR-376a-3p, hsa-miR-376b-3p, hsa-miR-377-5p, hsa-miR-382-3p, hsa-miR-3910, hsa-miR-3911, hsa-miR-3912-5p, hsa-miR-3918, hsa-miR-3922-5p, hsa-miR-3924, hsa-miR-3927-3p, hsa-miR-3929,
hsa-miR-3941, hsa-miR-3944-5p, hsa-miR-3978, hsa-miR-409-3p, hsa-miR-410-3p, hsa-miR-411-5p, hsa-miR-424-5p, hsa-miR-4257, hsa-miR-4266, hsa-miR-4269, hsa-miR-4276, hsa-miR-4282, hsa-miR-4286, hsa-miR-4289, hsa-miR-4302, hsa-miR-4303, hsa-miR-4304, hsa-miR-4310, hsa-miR-4311, hsa-miR-4433a-5p, hsa-miR-4433b-5p, hsa-miR-4457, hsa-miR-4458, hsa-miR-4469, hsa-miR-4474-5p,
hsa-miR-4478, hsa-miR-4490, hsa-miR-4491, hsa-miR-4500, hsa-miR-4505, hsa-miR-451b, hsa-miR-4524a-5p, hsa-miR-4524b-5p, hsa-miR-4530, hsa-miR-4639-3p, hsa-miR-4643, hsa-miR-4646-3p, hsa-miR-4649-3p, hsa-miR-4650-3p, hsa-miR-4651, hsa-miR-4657, hsa-miR-4660, hsa-miR-4662a-5p, hsa-miR-4664-5p, hsa-miR-4666b, hsa-miR-4667-3p, hsa-miR-4667-5p, hsa-miR-4668-5p, hsa-miR-4672, hsa-miR-4690-3p,
hsa-miR-4694-5p, hsa-miR-4695-5p, hsa-miR-4696, hsa-miR-4700-5p, hsa-miR-4704-5p, hsa-miR-4706, hsa-miR-4708-5p, hsa-miR-4710, hsa-miR-4716-5p, hsa-miR-4719, hsa-miR-4722-5p, hsa-miR-4731-3p, hsa-miR-4732-3p, hsa-miR-4735-5p, hsa-miR-4744, hsa-miR-4749-5p, hsa-miR-4752, hsa-miR-4763-5p, hsa-miR-4768-3p, hsa-miR-4768-5p, hsa-miR-4770, hsa-miR-4774-5p, hsa-miR-4775, hsa-miR-4777-5p, hsa-miR-4779,
hsa-miR-4787-5p, hsa-miR-4789-5p, hsa-miR-4801, hsa-miR-4804-5p, hsa-miR-483-5p, hsa-miR-484, hsa-miR-485-5p, hsa-miR-487a-3p, hsa-miR-487b-3p, hsa-miR-493-5p, hsa-miR-495-3p, hsa-miR-497-5p, hsa-miR-5003-5p, hsa-miR-5007-5p, hsa-miR-501-5p, hsa-miR-5011-5p, hsa-miR-503-3p, hsa-miR-503-5p, hsa-miR-5047, hsa-miR-508-5p, hsa-miR-513b-5p, hsa-miR-515-3p, hsa-miR-515-5p, hsa-miR-518d-5p, hsa-miR-518e-5p,
hsa-miR-518f-5p, hsa-miR-5192, hsa-miR-519a-3p, hsa-miR-519a-5p, hsa-miR-519b-3p, hsa-miR-519b-5p, hsa-miR-519c-3p, hsa-miR-519c-5p, hsa-miR-519d-5p, hsa-miR-519e-3p, hsa-miR-519e-5p, hsa-miR-520c-5p, hsa-miR-520g-5p, hsa-miR-522-5p, hsa-miR-523-5p, hsa-miR-526a-5p, hsa-miR-532-3p, hsa-miR-541-5p, hsa-miR-548an, hsa-miR-548c-3p, hsa-miR-550a-3-5p, hsa-miR-550a-5p, hsa-miR-551b-5p, hsa-miR-5589-5p, hsa-miR-5590-3p,
hsa-miR-564, hsa-miR-5685, hsa-miR-5688, hsa-miR-5690, hsa-miR-5695, hsa-miR-572, hsa-miR-574-5p, hsa-miR-5787, hsa-miR-583, hsa-miR-590-3p, hsa-miR-603, hsa-miR-605-3p, hsa-miR-6077, hsa-miR-608, hsa-miR-6083, hsa-miR-6086, hsa-miR-6088, hsa-miR-6131, hsa-miR-6134, hsa-miR-615-3p, hsa-miR-616-5p, hsa-miR-629-3p, hsa-miR-630, hsa-miR-634, hsa-miR-637,
hsa-miR-644a, hsa-miR-646, hsa-miR-650, hsa-miR-6500-3p, hsa-miR-6511a-5p, hsa-miR-6514-3p, hsa-miR-6516-3p, hsa-miR-655-3p, hsa-miR-664a-3p, hsa-miR-665, hsa-miR-670-3p, hsa-miR-6715b-5p, hsa-miR-6717-5p, hsa-miR-6731-5p, hsa-miR-6737-5p, hsa-miR-6745, hsa-miR-6746-5p, hsa-miR-6747-5p, hsa-miR-6751-3p, hsa-miR-6756-3p, hsa-miR-6767-3p, hsa-miR-6768-5p, hsa-miR-6771-5p, hsa-miR-6777-5p, hsa-miR-6779-5p,
hsa-miR-6780a-5p, hsa-miR-6783-5p, hsa-miR-6788-5p, hsa-miR-6790-3p, hsa-miR-6802-3p, hsa-miR-6808-5p, hsa-miR-6811-3p, hsa-miR-6812-5p, hsa-miR-6813-3p, hsa-miR-6814-5p, hsa-miR-6816-5p, hsa-miR-6817-3p, hsa-miR-6819-5p, hsa-miR-6821-3p, hsa-miR-6825-5p, hsa-miR-6831-5p, hsa-miR-6832-5p, hsa-miR-6833-3p, hsa-miR-6833-5p, hsa-miR-6838-5p, hsa-miR-6840-3p, hsa-miR-6845-3p, hsa-miR-6847-5p, hsa-miR-6851-5p, hsa-miR-6853-3p,
hsa-miR-6861-5p, hsa-miR-6867-5p, hsa-miR-6870-3p, hsa-miR-6871-3p, hsa-miR-6873-3p, hsa-miR-6873-5p, hsa-miR-6878-5p, hsa-miR-6879-3p, hsa-miR-6880-5p, hsa-miR-6884-5p, hsa-miR-6885-5p, hsa-miR-6889-5p, hsa-miR-6893-3p, hsa-miR-6893-5p, hsa-miR-6894-3p, hsa-miR-7-5p, hsa-miR-7106-5p, hsa-miR-7110-3p, hsa-miR-7155-5p, hsa-miR-7156-3p, hsa-miR-7157-5p, hsa-miR-7160-5p, hsa-miR-718, hsa-miR-759, hsa-miR-765,
hsa-miR-766-3p, hsa-miR-7847-3p, hsa-miR-7855-5p, hsa-miR-7977, hsa-miR-8053, hsa-miR-8064, hsa-miR-8071, hsa-miR-8084, hsa-miR-8085, hsa-miR-8089, hsa-miR-8485, hsa-miR-885-5p, hsa-miR-887-5p, hsa-miR-9-5p, hsa-miR-92a-3p, hsa-miR-940, hsa-miR-942-5p, hsa-miR-98-3p, hsa-miR-98-5p
